# Megacolon

Organism: Homo sapiens
Source: Harmonizome dataset DisGeNET Gene-Phenotype Associations
Set type: phenotype
Association: gene-phenotype associations curated from genetic association studies
Measurement: genetic association by data aggregation from genome-wide association and other genetic association studies

A colonic disease that is characterized by an abnormal dilation of the colon. (Human Disease Ontology, DOID_11372)

Genes (9):
SLC8A1, EDNRB, RET, IHH, POLR2F, SOX10, EDN3, SMC3, BBS10

Link: https://www.disgenet.org/browser/0/1/0/C0025160
